451 min post first-cleavage Ce
Caenorhabditis elegans, WormBase development annotations

The time period encompassing the 451st minute post first cleavage at 20 Centigrade with respect to Sulston's lineage tree.

Identifier: WBls:0000562
Parent terms: is a occurrent; is a C. elegans life stage occurring during 1.5-fold embryo; part of 1.5-fold embryo Ce

Genes expressed at this stage: WBPaper00040986 (56):
sup-37, egl-5, cdc-5L, pal-1, rad-54.L2, ceh-21, gadr-1, eor-1, attf-4, elt-1, nhr-69, fkh-4, pgp-3, nhr-171, mnm-2, cep-1, die-1, myrf-2, zip-8, swsn-7, unc-130, tps-2, nhr-68, ges-1, moe-3,
ttx-3, F21D5.9, nhr-23, dsl-1, ceh-43, nhr-25, ceh-41, nhr-49, ama-1, mab-5, madf-10, sdz-28, pha-4, dhhc-10, glp-1, C50F7.5, lsy-27, cnd-1, ceh-6, lin-39, saeg-2, ceh-16, nfyb-1, elt-6, tbx-8,
egl-27, alr-1, lin-26, rbm-26, C25D7.10, R144.3
